Organism: Homo sapiens
Source: Enrichr library Rummagene signatures
Set type: gene sets mined from supplementary tables of open-access papers
Resource: https://rummagene.com/

Labelled up (16):
- EGR3 (early growth response 3)
- TRIB1 (tribbles pseudokinase 1)
- KRT19 (keratin 19)
- RASD1 (ras related dexamethasone induced 1)
- SLC26A4 (solute carrier family 26 member 4)
- PPP1R15A (protein phosphatase 1 regulatory subunit 15A)
- TCIM (transcriptional and immune response regulator)
- SCUBE2 (signal peptide, CUB domain and EGF like domain containing 2)
- WEE1 (WEE1 G2 checkpoint kinase)
- HES1 (hes family bHLH transcription factor 1)
- KRT14 (keratin 14)
- TNS4 (tensin 4)
- TFCP2L1 (transcription factor CP2 like 1)
- NRG4 (neuregulin 4)
- KLF6 (KLF transcription factor 6)
- CFB (complement factor B)

Gene set: PMC8247203-12894 2021 856 MOESM1 ESM.docx-0-Up-regulated Genes Good Prognosis HR 1 Quadratic Down Genes 8
Study: PMC8247203
